Organism: Homo sapiens
Source: miEAA, miRTarBase mature

microRNAs (49):
hsa-miR-1252-3p, hsa-miR-129-5p, hsa-miR-130b-5p, hsa-miR-148b-5p, hsa-miR-200c-5p, hsa-miR-2276-5p, hsa-miR-29a-3p, hsa-miR-29b-3p, hsa-miR-29c-3p, hsa-miR-3127-3p, hsa-miR-3168, hsa-miR-3646, hsa-miR-3664-5p, hsa-miR-4457, hsa-miR-4714-5p, hsa-miR-4731-3p, hsa-miR-4753-3p, hsa-miR-4768-5p, hsa-miR-4801, hsa-miR-514a-3p, hsa-miR-514a-5p, hsa-miR-514b-3p, hsa-miR-548ac, hsa-miR-548ae-3p, hsa-miR-548ah-3p,
hsa-miR-548aj-3p, hsa-miR-548am-3p, hsa-miR-548aq-3p, hsa-miR-548bb-3p, hsa-miR-548d-3p, hsa-miR-548h-3p, hsa-miR-548j-3p, hsa-miR-548x-3p, hsa-miR-548z, hsa-miR-550a-3p, hsa-miR-550b-3p, hsa-miR-5584-3p, hsa-miR-5682, hsa-miR-624-3p, hsa-miR-627-3p, hsa-miR-642a-3p, hsa-miR-642b-3p, hsa-miR-6756-3p, hsa-miR-6809-3p, hsa-miR-6833-3p, hsa-miR-6865-3p, hsa-miR-6871-3p, hsa-miR-6874-3p, hsa-miR-95-5p

microRNA set: YY2
